Organism: Candida parapsilosis CDC317
Source: Gene Ontology annotations
Aspect: biological process
Evidence codes: IEA electronic annotation

Genes annotated directly: acts upstream of or within, IEA (4):
PRS1 CPAR2_304260 CPAR2_401280 PRS5

Further genes annotated to more specific terms (28):
- ATP2 (F1F0 ATP synthase subunit beta)
- atp6 (ATP synthase subunit 6)
- CPAR2_202640 (nicotinamide-nucleotide adenylyltransferase)
- ADE1 (phosphoribosylaminoimidazolesuccinocarboxamide synthase)
- atp8 (ATP synthase subunit 8)
- URA3 (orotidine-5'-phosphate decarboxylase)
- CPAR2_211870 (AMP deaminase)
- YNK1 (nucleoside diphosphate kinase)
- CPAR2_600210 (uncharacterized protein)
- atp9 (ATP synthase subunit 9)
- CPAR2_208360 (nicotinate-nucleotide diphosphorylase (carboxylating))
- DUT1 (bifunctional dITP/dUTP diphosphatase)
- APT1 (adenine phosphoribosyltransferase)
- CYR1 (adenylate cyclase)
- ADE12 (adenylosuccinate synthase)
- RNR21 (ribonucleotide-diphosphate reductase subunit)
- URA6 (bifunctional uridylate/adenylate kinase)
- ADE17 (bifunctional phosphoribosylaminoimidazolecarboxamide formyltransferase/IMP cyclohydrolase)
- CPAR2_207220 (kynureninase)
- ADE6 (phosphoribosylformylglycinamidine synthase)
- URA7 (CTP synthase)
- URA1 (dihydroorotate dehydrogenase)
- ADE2 (phosphoribosylaminoimidazole carboxylase)
- ADE13 (adenylosuccinase)
- ADE5,7 (bifunctional aminoimidazole ribotide synthase/glycinamide ribotide synthase)
- RNR1 (ribonucleotide-diphosphate reductase subunit)
- IMH3 (IMP dehydrogenase)
- NPT1 (nicotinate phosphoribosyltransferase)

GO term: nucleotide biosynthetic process
The chemical reactions and pathways resulting in the formation of nucleotides, any nucleoside that is esterified with (ortho)phosphate or an oligophosphate at any hydroxyl group on the glycose moiety; may be mono-, di- or triphosphate; this definition includes cyclic-nucleotides (nucleoside cyclic phosphates).
Identifier: GO:0009165
Synonyms: nucleotide anabolism; nucleotide biosynthesis; nucleotide formation; nucleotide synthesis
Parent terms: is a nucleotide metabolic process; is a nucleoside phosphate biosynthetic process
Child terms with annotated genes: purine nucleotide biosynthetic process (20); pyrimidine nucleotide biosynthetic process (8); cyclic nucleotide biosynthetic process (1); ribonucleotide biosynthetic process (17); 2'-deoxyribonucleotide biosynthetic process (3); pyridine nucleotide biosynthetic process (4); nucleotide salvage (2)
